Organism: Mus musculus
Source: Gene Ontology annotations
Aspect: biological process
Evidence codes: IMP mutant phenotype

Genes annotated directly (1):
- Jak3 (Janus kinase 3): involved in, IMP PMID:16020505

Further genes annotated to more specific terms (1):
- Bst2 (bone marrow stromal cell antigen 2)

GO term: negative regulation of dendritic cell cytokine production
Any process that stops, prevents, or reduces the frequency, rate, or extent of dendritic cell cytokine production.
Identifier: GO:0002731
Synonyms: down regulation of dendritic cell cytokine production; down-regulation of dendritic cell cytokine production; downregulation of dendritic cell cytokine production
Parent terms: is a negative regulation of leukocyte mediated immunity; is a negative regulation of cytokine production involved in immune response; is a regulation of dendritic cell cytokine production
Regulates: negatively regulates dendritic cell cytokine production
Child terms with annotated genes: negative regulation of plasmacytoid dendritic cell cytokine production (1)
